BIOCARTA_D4GDI_PATHWAY
Rattus norvegicus, MSigDB C2, Enrichment Map gene sets

Note: members projected from human orthologs

Genes (10):
- Arhgap5 (Rho GTPase activating protein 5)
- Casp8 (caspase 8)
- Casp9 (caspase 9)
- Jun (Jun proto-oncogene, AP-1 transcription factor subunit)
- Parp1 (poly (ADP-ribose) polymerase 1)
- Arhgdib (Rho GDP dissociation inhibitor beta)
- Apaf1 (apoptotic peptidase activating factor 1)
- Casp1 (caspase 1)
- Casp3 (caspase 3)
- Prf1 (perforin 1)
